Brwd1 (bromodomain and WD repeat domain containing 1)
Mus musculus, TFLink, small- and large-scale evidence

Targets (262):
Arhgap21, Tigd5, Nuf2, Sugt1, Hnrnpl, H2bc3, Ptbp2, Brca1, Pole3, Nubpl, Melk, G6pc1, Ccdc148, Suclg1, Tpp2, Ddx54, Tma16, Meis1, Ehd4, Ankrd9, Isca1, Pi4ka, Smok2a, Polr3e, Smc4,
Foxo3, Igkj2, Xpnpep2, Dpp7, Eif2ak3, Lyrm4, Zfp493, Prex2, Myl4, Gpn3, Foxp1, Atp11a, Cct3, Slc12a6, Ganc, Cmip, Txndc12, Upf2, Gfra1, Isoc2b, Laptm4a, Msh4, Araf, Twf1, Dipk2b,
Atp5mk, Mims1, Retnlg, 4933430I17Rik, Brwd1, Ranbp2, Rnase4, Mageb16, Metap1d, Emsy, Rhoh, Ube2h, Rnf141, Cnot4, Kntc1, Xrcc6, Atg10, Hace1, Foxred1, Smpdl3b, Or10j5, Arhgap29, Igkc, Igkj1, Zwilch,
Pgbd5, Eef1d, Ergic3, Pcdhga4, Slc45a4, Syvn1, Ifna12, Tnip2, Sharpin, Gata3, Mzt2, Ppp1r15a, Haus2, Pwwp3a, Ctnnal1, Wdfy4, Tcp1, Irak3, Tmem87a, Fcmr, Serpinf1, Snx30, Gm21985, Ripor2, Ang,
Cep83, Ndufa13, Mal2, H2-T24, Oma1, Igkj5, Etv4, Ikbkg, Gemin8, Arap1, Mrpl18, Muc2, Igkj4, Spag9, Smim7, Slco2b1, Jak3, Gatd1, Sucla2, Rita1, Twf2, Tm6sf1, Cul1, Hspbp1, Fbxl17,
Ctnna3, Fkbpl, Btf3l4, Ppp6r3, Sp6, Rpp14, Crbn, Zbtb24, Diaph3, Plekha4, Glcci1, Evl, Mrpl30, Igkj3, Chd8, Trmt6, Hsd17b13, Ago3, Trappc2b, Commd5, Ado, Zfp644, Cdadc1, Jaml, Gpr19,
G6pdx, Albfm1, Mical1, Wbp2, Apbb1ip, Nbr1, Trim29, Usp5, Tubd1, H3c2, Ank3, Pla2g2d, Per1, Entpd1, Gpr107, Ehd1, Osbpl1a, Gm10719, Faap100, Oprd1, Ccr6, Brox, Rps3a1, Mkks, I0C0044D17Rik,
Samd4, Notch1, Ankfy1, Grcc10, Necap2, Ift38, Phykpl, Rabl6, Vars1, Tmod1, Rnmt, Cyp4f16, Polg2, Ptprc, Lrrc57, Nup153, Pi4k2a, Birc6, Or4c125, Rtl6, Hsd11b1, Gna13, Marchf7, Zfp426, Ndufa2,
Ap2s1, F8a, Ier2, Tmprss11a, Herpud1, Aida, Rfc5, Slx4ip, Hsd3b3, Ccdc77, Zfp706, Mga, Tmem71, Pcdh1, Eaf2, Kcna10, Rps6kb1, Atrn, Cblif, Tctn3, Irak4, Or52n20, Rchy1, Wfdc9, Nek7,
Prkg1, Cdkal1, Knl1, Endou, Gm10382, Elof1, Fbxl18, Maf1, Nap1l4, Ncoa2, Lrrc8a, Ice1, Cyba, Anapc16, Rnps1, Fhip2a, Bcl2, Gpam, Slx4, Nxt2, Nup58, Cd300c, Pgk1, Nudcd3, Tmem218,
Dnmt3b, Rnf20, Cherp, Pdcd11, Slc35b4, Supv3l1, Bcl2a1c, Srsf4, Yjefn3, Srpra, Sac3d1, Pde4d
